Organism: Homo sapiens
Source: ChEA3 tissue library, other lower GI
Content: genes co-expressed with the factor in samples of this tissue

Co-expressed genes (300):
B4GALNT3 HAP1 HNF1B SNX29 IRX3 CXCL14 FAM149A AC108938.5 SLC30A2 MTF1 BACE2 PHAF1 JPT2 C6orf141 COMP KIF12 PILRB C2CD4B LIMK2 TRIM27 RHPN2 SLC34A2 TMEM63A PLXNA3 HDAC7
RAPGEF3 DDX52 GADD45A TMPRSS4 RP11-1223D19.1 TSPAN1 KRT7 SRD5A3 APOL1 GPX3 PLAAT3 SLC60A1 WDR91 GPAT4 GPAA1P2 ABCC3 ANKRD55 DEPP1 SLC16A3 GRB7 ATG9B TNFAIP2 TMPRSS13 RAD54L2 SLPI
PRSS22 TSPAN15 RORC C12orf75 CYB5B PER2 DHRS3 ADGRF1 ARSD HOXB6 PHYHIPL PLCB4 CD200 TCN1 PCDH17 TTC9 CLDN4 ICA1 HABP2 GGT3P SYTL3 ARG2 SH2D4A SH2D3A NAT10
PAEP C4BPA USP4 RAB40B CLDN10 AC004019.10 SLC15A4 LIMS4 GPRC5C EFNA1 LEFTY1 IDO1 LAMA5 PROSER2 SCCPDH CDA SLC6A12 C2CD4A ZMYND8 MT2A RPL17P22 RHEX APOL2 BICDL1 LRRFIP1
AVIL ABCA7 UCP2 ANKRD20A1 HEBP2 ADRA2A MRPS2 THBD DPP9 ERN1 TEX101 PAX2 RP11-435F17.3 SFN PAPLN STAG3L5P PALM3 GPAA1P1 RETREG1 NFATC2IP LIMS3 EXPH5 FHDC1 PPP1R3G MGST1
GPATCH8 ANXA2 KCNC4 MAFF CTC1 CYB561 PNPT1 CASZ1 RGL3 CLIP1 AIMP1 RP11-98L5.4 EDN1 ESRP2 AC025335.1 CLCF1 DUSP23 MPHOSPH8 MUC20 PLEKHM1 LIF MAP7 TMEM140 WDR45B GLT1D1
TMEM101 CICP27 TTC39A PPP1R13L CECR2 IDO2 INHBB AP2A2 GAST DEPTOR ZDHHC18 TTPAL DBNDD1 HAL ICOSLG MT1M SMARCC1 CABP4 SERINC2 PRKAB1 CNKSR1 TMC4 POMGNT1 MFSD12 NUPR1
SLC6A6 NPIPB3 SLC35E1 LBP MT1G LRRC8E POLN IRX6 DESI1 AC073065.3 PLXNB1 LTBR WHAMM G0S2 BICDL2 CMTM7 IRX5 NOSTRIN RPS6KA2 MUC1 ARHGAP8 GPT2 YBX3 KCNC3 RPSAP51
AOX1 WNT7B NPLOC4 CLEC4E LARP1B TMEM252 GRAMD2B GGTLC5P SLAMF6 CYS1 RALBP1 SCNN1A FAM177A1 NOL3 CDCP1 TUBA4A EPS8L1 E2F3P2 GBP2 ANKZF1 NMT1 PITPNM3 ARHGEF38 CAPN8 CELSR2
RP11-248B24.5 MEMO1 MT1H COG1 ADAMTS6 SAFB2 DNAAF1 ATP2C2 PYCR2 ORMDL2 MANSC1 SLC25A35 C11orf52 SLC25A29 TRIM41 PCED1B UPF2 C15orf62 TMEM63C KLK11 ZNF321P DYNC1I2 NECTIN4 RP5-1187M17.10 HRK
HINFP RDH13 SLCO4A1 GGA2 BNIP3 NPIPB5 CARHSP1 DMTN THSD7A CH507-9B2.5 DOCK8-AS1 BNIPL TMEM134 PRRG4 MEGF6 FOXB1 RAB11A TARM1 AC019109.1 HM13 JMJD7-PLA2G4B BAIAP3 SLC35E3 PHACTR4 DHTKD1
KSR1 GJB1 RASEF ATOH8 RPS6KA5 SHTN1 BBOF1 PDIA5 AMIGO2 WWC1 CARD14 CASTOR1 KLF6 BRD8 PSD4 ZNF383 ARHGEF35 S100A1 ACKR1 SLC25A39 DEGS1 CA12 SELENOS GPX1 SH3BP2

Transcription factor: PAX8 (paired box 8)
